# protein modification by small protein conjugation (GO:0032446)

Organism: Mus musculus
Source: miEAA, GO Annotations indirect mature

microRNAs (15):
mmu-miR-466q mmu-miR-466f-3p mmu-miR-467f mmu-miR-669c-3p mmu-miR-7116-3p mmu-miR-136-5p mmu-miR-466m-3p mmu-miR-7078-3p mmu-miR-129-5p mmu-miR-362-3p mmu-miR-466o-3p mmu-miR-7013-3p mmu-miR-6951-3p mmu-miR-466i-3p mmu-miR-329-3p
